Gene list: RPS13
Species: Saccharomyces cerevisiae
Database: YeastEnrichr library PPI Hubs BioGRID 2018
Set type: interaction partners of the named gene

Genes (77):
- CRM1 (exportin CRM1)
- RRP9 (ribosomal RNA-processing protein RRP9)
- BRE5 (Bre5p)
- PRT1 (translation initiation factor eIF3 core subunit b)
- PRP19 (E3 ubiquitin-protein ligase PRP19)
- RAI1 (decapping nuclease)
- TIF4631 (translation initiation factor eIF4G)
- SEN1 (DNA/RNA helicase SEN1)
- SNL1 (Snl1p)
- PUF3 (mRNA-binding protein PUF3)
- CTK1 (cyclin-dependent serine/threonine protein kinase CTK1)
- NOP15 (rRNA-binding ribosome biosynthesis protein NOP15)
- NAM7 (ATP-dependent RNA helicase NAM7)
- UTP9 (Utp9p)
- UBP3 (mRNA-binding ubiquitin-specific protease UBP3)
- FAF1 (Faf1p)
- SKI3 (SKI complex subunit tetratricopeptide repeat protein SKI3)
- VID24 (glucose-induced degradation complex subunit VID24)
- MRT4 (ribosome assembly factor MRT4)
- ENP1 (snoRNA-binding rRNA-processing protein ENP1)
- LTV1 (ribosome biogenesis protein LTV1)
- VRL1 (Vrl1p)
- RPN11 (proteasome regulatory particle lid subunit RPN11)
- KRE33 (ribosome biosynthesis protein KRE33)
- SRO9 (Sro9p)
- ULP2 (SUMO protease ULP2)
- NOP58 (RNA-processing protein NOP58)
- PAT1 (deadenylation-dependent mRNA-decapping factor PAT1)
- KRR1 (ribosome biosynthesis protein KRR1)
- ECM29 (Ecm29p)
- GID7 (glucose-induced degradation complex subunit GID7)
- CDC28 (cyclin-dependent serine/threonine-protein kinase CDC28)
- VID30 (glucose-induced degradation complex subunit VID30)
- CPR6 (peptidylprolyl isomerase CPR6)
- RRP17 (rRNA-processing protein RRP17)
- RPN1 (proteasome regulatory particle base subunit RPN1)
- SAM50 (SAM complex subunit SAM50)
- ORC1 (origin recognition complex subunit 1)
- GIS2 (mRNA-binding translational activator GIS2)
- RVB1 (RuvB family ATP-dependent DNA helicase pontin)
- SSB2 (Hsp70 family ATPase SSB2)
- TSR1 (small subunit rRNA maturation protein TSR1)
- NOB1 (rRNA-binding endoribonuclease)
- TOM1 (E3 ubiquitin-protein ligase TOM1)
- HSP82 (Hsp90 family chaperone HSP82)
- RPG1 (translation initiation factor eIF3 core subunit a)
- ZUO1 (zuotin)
- NOC4 (ribosome biosynthesis protein NOC4)
- DSN1 (MIND complex subunit DSN1)
- SMT3 (SUMO family protein SMT3)
- VAM6 (Vam6p)
- SSA1 (Hsp70 family ATPase SSA1)
- ESC1 (Esc1p)
- KRI1 (Kri1p)
- PWP2 (snoRNA-binding rRNA-processing protein PWP2)
- BFR1 (Bfr1p)
- RLP7 (Rlp7p)
- NAB2 (mRNA-binding protein NAB2)
- RPN10 (proteasome regulatory particle base subunit RPN10)
- UBC
- UTP22 (rRNA-processing protein UTP22)
- EIS1 (Eis1p)
- URB1 (Urb1p)
- SSZ1 (ribosome-associated complex protein SSZ1)
- MLP2 (Mlp2p)
- RPB3 (DNA-directed RNA polymerase II core subunit RPB3)
- UTP10 (snoRNA-binding rRNA-processing protein UTP10)
- KAP104 (Kap104p)
- YNK1 (nucleoside diphosphate kinase)
- RIO2 (protein kinase RIO2)
- RPF2 (rRNA-binding ribosome biosynthesis protein RPF2)
- RVB2 (RuvB family ATP-dependent DNA helicase reptin)
- SPB4 (ATP-dependent RNA helicase SPB4)
- RPT5 (proteasome regulatory particle base subunit RPT5)
- FIN1 (Fin1p)
- DHH1 (DExD/H-box ATP-dependent RNA helicase DHH1)
- SEG1 (Seg1p)
